microRNA set: Neuroactive ligand-receptor interaction
Species: Rattus norvegicus
Database: miEAA, KEGG mature

microRNAs (14):
rno-miR-132-3p, rno-miR-133a-3p, rno-miR-139-5p, rno-miR-150-5p, rno-miR-155-5p, rno-miR-181a-5p, rno-miR-21-3p, rno-miR-27a-3p, rno-miR-290, rno-miR-30e-5p, rno-miR-342-3p, rno-miR-34a-5p, rno-miR-433-3p, rno-miR-9a-5p
